Organism: Homo sapiens
Source: Human Phenotype Ontology gene annotations

Genes with this phenotype in their diseases (16):
- PRPS1 (phosphoribosyl pyrophosphate synthetase 1): X-linked intellectual disability-limb spasticity-retinal dystrophy-arginine vasopressin deficiency (ORPHA:423479, frequent)
- SPATA7 (spermatogenesis associated 7): Severe early-childhood-onset retinal dystrophy (ORPHA:364055, occasional)
- OTX2 (orthodenticle homeobox 2): Severe early-childhood-onset retinal dystrophy (ORPHA:364055, occasional)
- CABP4 (calcium binding protein 4): Severe early-childhood-onset retinal dystrophy (ORPHA:364055, occasional)
- LCA5 (lebercilin LCA5): Severe early-childhood-onset retinal dystrophy (ORPHA:364055, occasional)
- DHX38 (DEAH-box helicase 38): retinitis pigmentosa 84 (OMIM:618220, 1/1)
- LRAT (lecithin retinol acyltransferase): Severe early-childhood-onset retinal dystrophy (ORPHA:364055, occasional)
- CRB1 (crumbs cell polarity complex component 1): Leber congenital amaurosis 8 (OMIM:613835, 3/19)
- ALMS1 (ALMS1 centrosome and basal body associated protein): Severe early-childhood-onset retinal dystrophy (ORPHA:364055, occasional)
- PRPH2 (peripherin 2): Severe early-childhood-onset retinal dystrophy (ORPHA:364055, occasional)
- KCNJ13 (potassium inwardly rectifying channel subfamily J member 13): Severe early-childhood-onset retinal dystrophy (ORPHA:364055, occasional)
- CLDN19 (claudin 19): Primary hypomagnesemia with hypercalciuria and nephrocalcinosis with severe ocular involvement (ORPHA:2196, very frequent); renal hypomagnesemia 5 with ocular involvement (OMIM:248190, 5/10)
- NMNAT1 (nicotinamide nucleotide adenylyltransferase 1): spondyloepiphyseal dysplasia, sensorineural hearing loss, impaired intellectual development, and leber congenital amaurosis (OMIM:619260, 3/4); Leber congenital amaurosis 9 (OMIM:608553, 19/19)
- MMACHC (metabolism of cobalamin associated C): Methylmalonic acidemia with homocystinuria, type cblC (ORPHA:79282, frequent)
- TENM3 (teneurin transmembrane protein 3): microphthalmia, isolated, with coloboma 9 (OMIM:615145, 1/2)
- RPE65 (retinoid isomerohydrolase RPE65): Severe early-childhood-onset retinal dystrophy (ORPHA:364055, occasional)

Phenotype: Macular pseudocoloboma
A so-called macular coloboma is characterized by a sharply defined, usually excavated, area without neuroretina and RPE tissues in the central area of the fundus. This lesion is not related to classical colobomas associated with optic fissure closure defects.
Identifier: HP:0001116
Synonyms: Coloboma of the macula; Macular coloboma
Parent terms: is a Abnormal macular morphology
